Regulator: TGIF1 (TGFB induced factor homeobox 1)
Organism: Homo sapiens
Source: RegNetwork

Targets (296):
LTBP1 RPL7 TGM1 AUP1 VLDLR NPS MKLN1 UNC5A CRH EEPD1 TINF2 MAP3K14-AS1 GADL1 PPM1E ASH1L-AS1 LOC606724 MSH5 FRRS1L DACT3 GOLPH3L SOX3 NF1P2 MIR199B SOST STRIP1
NALCN PASK LINC02903 LTBP3 MIR642B MAPRE2 TRIM55 RC3H2 ITGA11 IKZF2 MIR124-2 C1orf105 TPBG ITGB8 EYA1 ABHD18 MED31 LRRTM1 ELAVL2 GLYR1 APOO OR5M8 CLCF1 CTBP1 DMC1
RSBN1 WIPF1 UACA KIFC3 ANK1 DMD TBX2 CHODL EVI5L IRF1 GPC3 DYNC1I1 NAT14 MGAT4C PIGS ARF5 TGM3 ARFGEF1 SORT1 CA6 TUBD1 SLC61A1 PPP1R3E RGS5 RPS25
CTCF JAZF1 UTS2 PSMB8 TTLL11 COL5A1 PTPA EEF1E1-BLOC1S5 SOHLH2 RAD21-AS1 SIN3A ARHGDIB KCNC2 GPR156 RANBP3L EEF1E1 AR DBX1 IRS1 CYP8B1 RBX1 LRIF1 VMA22 IRF2BP1 HOXB2
NR2F6 CCN1 MEF2C PFDN6 ALDH3B1 RUMY1 CRACR2B FOXP2 RSPRY1 STX4 SERPINE1 L3MBTL3 COG4 PTGR3 WAC LINGO4 HDAC1 SSC5D DAP3 THAP12 WBP2NL CBX5 CDK15 BCL6 PFN1
COL7A1 USP16 SPON2 PCBP4 YWHAZ CD151 TNPO1 UNC13B AQP1 GRIA1 RUMY2 CREB3L2 ANKRD13A SF3B4 SSRP1 FBXO46 RTRAF ROM1 HIF1A RAPGEF4 MIR486-1 ZC3H7A KCNMA1 HOTAIR SCRT1
NTM FNBP1L MSH5-SAPCD1 TMEM109 MIR190B SPMIP2 PPM1N PTPRD CDC45 CPT1B TGIF1 TMEM131L MYBPC1 MIR9-2 CDK16 ARID5A HOTTIP CCN4 KIAA0040 HMGB4 INPPL1 TIGD4 TGIF2 EEF1A1 PABIR1
SAMD1 GREP1 TRAF7 SYT1 SNORD62A DOP1A SOWAHA PPP1R12B B9D1 MIR3154 SH2D1A CDNF TTYH2 KCNJ16 WWP1 PRPS1L1 MBNL1-AS1 MAPK1 LRRFIP1 COA7 ABRA KMT2C ADGRF2P MAPK3 IVNS1ABP
HOXA6 TGIF2-RAB5IF HMGB1 MIR4734 KIRREL2 DGKH RCAN1 KCNH2 ZFHX4 LOC100130872 MIR125B1 C19orf18 TNXB C21orf91-OT1 CES4A CHRFAM7A DENND4A NFIA FNIP2 JUN LRRC46 CTBP2 ACTC1 SYVN1 UBE2E2
CA3 EN1 ELMO3 ULK4P3 ID2 CLPX CFAP97D1 OLA1 SOX2-OT PML LHX6 SYTL2 SNHG8 FTSJ1 LINC01114 PCDH12 ULK4P2 NAALAD2 SELPLG SNORD62B DLST KIRREL3-AS3 SEL1L IGF1 RMRP
UBR3 ITFG2 ATP13A3-DT NDST4 WARS1 S100A7A KITLG LINC00538 GPC5 LY6G5C ZFAND2B DHDDS RGS10 UQCRFS1 DLG2 ENTREP1 EPHB1 CEP57L1 NOC2L MIR4654 SRSF6 RUMY4 CAPZA2 GJD4 IFRD2
TNIP3 SGMS2 TMEM127 ULK4P1 MYCNOS FOXI1 LDLRAD3 SMAD2 IQGAP2 CAPZA1 DDX50 SNORA24 RAB37 KCND1 PABIR3 MIR100 CABP5 ITCH PRMT5 RAB1A TTN
